# Non-Metastatic Childhood Soft Tissue Sarcoma

Organism: Homo sapiens
Source: DisGeNET, all sources
Class: Neoplastic Process

Score 0.1 to 0.3 (2):
- MDM2 (MDM2 proto-oncogene)
- TP53 (tumor protein p53)

Score below 0.1, mostly text-mined (158):
EWSR1, PDGFRA, CRP, VEGFA, EGFR, CD274, BRCA2, CD44, CDKN2A, HIF1A, MDM4, NTRK1, SSX2, SS18, AKT1, ANPEP, ATF1, BRCA1, CA9, CDK4, CTNNB1, DHCR24, ERBB2, F3, FGFR4,
FOXO1, HRAS, IGF1, KIT, KRAS, MET, MGMT, MITF, ABCC1, MSH3, MTAP, ABCB1, PPP2R5E, MAP2K7, PTEN, S100A1, S100B, SYT1, TNF, RASSF1, SMUG1, PARP1, AHR, ALB, ANXA5,
XIAP, AQP1, STS, ATR, AZGP1, BCL2, CASP3, CASP9, CD6, MS4A1, CD63, CD68, COL11A2, CSF2, CSPG4, HBEGF, EPAS1, EPHB4, ESRRB, FGFR1, FUS, GSK3B, IRF8, IGF1R, IGF2,
ITGB3, KDR, LAG3, LMNA, MAD2L1, MLH1, MMP1, MMP8, MMP9, MSH2, MST1, MUC4, MXI1, NME1, NRAS, SERPINE1, SERPINA5, PECAM1, PLIN1, POU5F1, PTPA, PRKDC, PTPRC, PVR, RAF1,
S100A4, SAI1, CLEC11A, CCL2, CX3CL1, SELE, SELP, SPP1, SSX1, STAT3, STK3, ADAM17, TFE3, TGFB1, THBD, TSG101, UQCRH, VEGFC, VIM, VIP, LEPQTL1, NR4A3, CAVIN2, TNFSF10, PROM1,
CLOCK, PCLAF, TACC3, CIC, TBC1D9, MAPK8IP2, FOXP3, KRT20, BCOR, PIWIL2, ZNF654, ANKRD36B, CREB3L2, ASPSCR1, FSD1, PPP1R2C, FSD1L, MINDY4, CCNB3, CREB3L1, ANTXR2, CD109, PRIMA1, VGLL3, MIR182,
MIR206, MIR210, EIF2AK4, SSX2B, KLLN, LOC110806263, MXLPO, H3P10

UMLS: C3898127
